Organism: Mus musculus
Source: Rat Genome Database disease ontology annotations
Evidence codes: IAGP association of genotype and phenotype; ISO sequence orthology

Genes annotated directly (1):
- Ca2 (carbonic anhydrase 2): IAGP from MouseDO; ISO from CTD; ISO from OMIM; 1 more

Disease: autosomal recessive osteopetrosis 3
An osteopetrosis characterized by autosomal recessive inheritance that has material basis in homozygous or compound heterozygous mutation in the CA2 gene on chromosome 8q21.
Identifier: DOID:0110941
Synonyms: autosomal recessive osteopetrosis 3 with renal tubular acidosis; carbonic anhydrase 2 deficiency; carbonic anhydrase II deficiency; Guibaud Vainsel syndrome; marble brain disease; OPTB3
Parent terms: is a autosomal recessive disease; is a osteopetrosis; is a renal tubular acidosis; is a urea cycle disorder
